Organism: Homo sapiens
Source: Probes & Drugs

Targets (4):
- CA1 (carbonic anhydrase 1): biochemical pActivity 6.46
- CA2 (carbonic anhydrase 2): biochemical pActivity 6.47
- CA4 (carbonic anhydrase 4): biochemical pActivity 5.57
- CA9 (carbonic anhydrase 9): biochemical pActivity 8.28

Compound: PD134190
